Gene list: negative regulation of locomotion (GO:0040013)
Species: Caenorhabditis elegans
Database: WormEnrichr library GO Biological Process GeneRIF
Set type: genes linked to the term through PubMed papers that mention both

Genes (22):
crml-1, egl-17, egl-43, gar-2, let-60, lury-1, mig-10, mig-15, mig-38, mom-5, nck-1, npr-22, ocr-2, osm-9, sem-4, skn-1, tom-1, unc-13, unc-18, unc-5, unc-73, zfp-1
